Organism: Homo sapiens
Source: miEAA, GO Annotations indirect mature

microRNAs (116):
hsa-let-7a-5p, hsa-let-7b-5p, hsa-let-7c-5p, hsa-let-7d-5p, hsa-let-7e-5p, hsa-let-7f-5p, hsa-let-7g-5p, hsa-let-7i-5p, hsa-miR-101-3p, hsa-miR-10a-5p, hsa-miR-10b-5p, hsa-miR-1199-3p, hsa-miR-122-5p, hsa-miR-1233-5p, hsa-miR-1273h-5p, hsa-miR-1285-3p, hsa-miR-149-3p, hsa-miR-1537-3p, hsa-miR-155-5p, hsa-miR-16-5p, hsa-miR-182-5p, hsa-miR-1827, hsa-miR-1908-3p, hsa-miR-196a-3p, hsa-miR-200c-5p,
hsa-miR-203b-3p, hsa-miR-218-5p, hsa-miR-24-3p, hsa-miR-30b-3p, hsa-miR-30c-1-3p, hsa-miR-30c-2-3p, hsa-miR-3122, hsa-miR-3187-5p, hsa-miR-3190-5p, hsa-miR-339-5p, hsa-miR-3614-5p, hsa-miR-3667-5p, hsa-miR-3689a-3p, hsa-miR-3689b-3p, hsa-miR-3689c, hsa-miR-374b-5p, hsa-miR-383-5p, hsa-miR-3913-5p, hsa-miR-3926, hsa-miR-3927-3p, hsa-miR-3929, hsa-miR-423-3p, hsa-miR-4421, hsa-miR-4446-5p, hsa-miR-4451,
hsa-miR-4458, hsa-miR-4478, hsa-miR-4500, hsa-miR-450a-1-3p, hsa-miR-4510, hsa-miR-451b, hsa-miR-4649-3p, hsa-miR-4655-5p, hsa-miR-4696, hsa-miR-4725-5p, hsa-miR-4728-5p, hsa-miR-4736, hsa-miR-4755-5p, hsa-miR-4793-3p, hsa-miR-484, hsa-miR-485-5p, hsa-miR-5006-3p, hsa-miR-508-5p, hsa-miR-5189-5p, hsa-miR-548c-3p, hsa-miR-548s, hsa-miR-550a-3p, hsa-miR-5694, hsa-miR-5699-3p, hsa-miR-582-5p,
hsa-miR-612, hsa-miR-6127, hsa-miR-6129, hsa-miR-6130, hsa-miR-6133, hsa-miR-6500-3p, hsa-miR-6501-3p, hsa-miR-6512-3p, hsa-miR-6513-5p, hsa-miR-655-5p, hsa-miR-661, hsa-miR-665, hsa-miR-6720-5p, hsa-miR-6760-5p, hsa-miR-6771-3p, hsa-miR-6777-5p, hsa-miR-6778-5p, hsa-miR-6779-5p, hsa-miR-6780a-5p, hsa-miR-6785-5p, hsa-miR-6788-5p, hsa-miR-6799-5p, hsa-miR-6808-5p, hsa-miR-6825-5p, hsa-miR-6831-5p,
hsa-miR-6849-3p, hsa-miR-6853-5p, hsa-miR-6860, hsa-miR-6873-5p, hsa-miR-6883-5p, hsa-miR-6884-5p, hsa-miR-6889-5p, hsa-miR-6893-5p, hsa-miR-7106-5p, hsa-miR-7160-5p, hsa-miR-766-3p, hsa-miR-7703, hsa-miR-887-5p, hsa-miR-939-3p, hsa-miR-940, hsa-miR-98-5p

microRNA set: transition metal ion transmembrane transporter activity (GO:0046915)
